steroid dehydrogenase activity
Drosophila melanogaster, Gene Ontology annotations

Catalysis of an oxidation-reduction (redox) reaction in which one substrate is a sterol derivative.

Identifier: GO:0016229
Parent terms: is a oxidoreductase activity
Child terms with annotated genes: steroid dehydrogenase activity, acting on the CH-OH group of donors, NAD or NADP as acceptor (13); steroid dehydrogenase activity, acting on the CH-CH group of donors (1)
Aspect: molecular function
Evidence codes: ISS sequence or structural similarity

Shown not to apply (1):
- Hsdl2 (Hydroxysteroid dehydrogenase like 2): enables, ISS

Further genes annotated to more specific terms (14):
Antdh, CG10962, CG3301, CG40485, CG40486, CG6012, CG7724, CG7840, CG8757, CG9150, CG9360, scu, spidey, sro
